# GM1 gangliosidosis type 1

Organism: Homo sapiens
Source: Rat Genome Database disease ontology annotations
Evidence codes: IAGP association of genotype and phenotype

A GM1 gangliosidosis that is characterized by rapid psychomotor deterioration beginning within 6 months of birth, generalized central nervous system involvement, hepatosplenomegaly, facial dysmorphism, macular cherry-red spots, skeletal dysplasia, and early death.

Genes annotated directly (3):
- CDH1 (cadherin 1): IAGP from ClinVar PMID:25741868
- GLB1 (galactosidase beta 1): IAGP from ClinVar; IAGP from OMIM; IAGP from ClinVar PMID:10737981; 12 more
- MSH6 (mutS homolog 6): IAGP from ClinVar PMID:23621914

Identifier: DOID:0080502
Synonyms: generalized GM1 gangliosidosis, infantile form; generalized GM1 gangliosidosis, type 1; generalized GM1 gangliosidosis, type I; GM1G1; GM1-gangliosidoses type I; GM1-gangliosidosis type I
Parent terms: is a heart disease; is a GM1 gangliosidosis
